GO term: MAP kinase kinase activity
Species: Candida parapsilosis CDC317
Database: Gene Ontology annotations
Description: Catalysis of the concomitant phosphorylation of threonine (T) and tyrosine (Y) residues in a T-X-Y motif in the activation loop of a MAP kinase (MAPK) substrate.
Identifier: GO:0004708
Synonyms: ERK activator kinase activity; MAPK activator activity; MAPKK activity
Parent terms: is a protein serine/threonine/tyrosine kinase activity
Aspect: molecular function
Evidence codes: IEA electronic annotation

Genes annotated directly (1):
- MKK2 (mitogen-activated protein kinase kinase): enables, IEA
